Organism: Candida tropicalis MYA-3404
Source: Gene Ontology annotations
Aspect: molecular function
Evidence codes: IEA electronic annotation

Genes annotated directly: enables, IEA (10):
CPH2, CTRG_02571, CTRG_03022, DLH1, MGM101, MIG1, NRG1, RFA2, RFG1, SNF2

Further genes annotated to more specific terms (28):
- CSE4 (centromeric DNA-binding histone H3-like protein)
- CTRG_00376 (mismatch repair ATPase)
- CTRG_00493 (MutS family protein)
- CTRG_00856 (MutS family protein)
- FHL1 (Fhl1p)
- HAP43 (Hap43p)
- HMS1 (Hms1p)
- LYS14 (Lys14p)
- LYS144 (Lys144p)
- MIF2 (Mif2p)
- MLH1 (mismatch repair ATPase)
- MLH3 (mismatch repair protein)
- MSH2 (mismatch repair ATPase)
- MSH3 (mismatch repair protein)
- MSH6 (mismatch repair ATPase)
- PDC2 (Pdc2p)
- PMS1 (ATP-binding mismatch repair protein)
- RAP1 (DNA-binding transcription factor)
- RTG1 (Rtg1p)
- RTG3 (Rtg3p)
- SEF1 (Sef1p)
- SFU1 (Sfu1p)
- SKN7 (kinase-regulated stress-responsive transcription factor)
- SKP1 (SCF ubiquitin ligase subunit)
- TAC1 (Tac1p)
- WOR4 (Wor4p)
- ZCF21 (Zcf21p)
- ZNC1 (Znc1p)

GO term: double-stranded DNA binding
Binding to double-stranded DNA.
Identifier: GO:0003690
Synonyms: dsDNA binding
Parent terms: is a DNA binding
Child terms with annotated genes: mismatched DNA binding (9); sequence-specific double-stranded DNA binding (19)
